FERD3L (Fer3 like bHLH transcription factor)
Homo sapiens, ChEA3 tissue library, circulatory

Content: genes co-expressed with the factor in samples of this tissue

Co-expressed genes (300):
CTC-461H2.3, SPANXA1, SPANXA2, STH, OR5D15P, SPANXD, DUSP29, IGLV3-22, KLF18, OCM2, SPSB4, RP11-659P15.2, OR7E101P, RP11-158C21.2, SPANXC, SPANXN4, RP1-69E11.3, MTCO2P9, NANOGP9, RP11-1081L13.3, OR5B21, CTB-60B18.15, RP11-540B6.2, MMP3, RBM48P1,
CXCL5, CCDC185, MTND1P34, LUZP4, PAGE1, OR4F2P, RP1-72E17.2, AFP, POU2F2, SPANXB1, CYCSP6, IGKV1-8, DAZL, RP11-206L10.17, CDC14C, TAGLN3, RP11-745A24.3, OR5B3, BRD7P6, OR2L6P, RP11-640M9.4, IL1A, RP11-404P21.9, ALLC, UGT1A9,
NDUFS5P2, ENC1, RP11-153F5.3, GRK1, RPS4XP12, CTB-60B18.17, RP11-310H4.6, RP11-15H20.2, RP11-31K23.1, COX7BP1, LRRC38, KCNU1, FCRLA, RPL35AP22, MTCO3P39, RPL21P54, PDPN, RP11-564P9.1, TRGV5, AP001342.1, NIPA2P1, CGB8, C6orf58, DEFB4A, RPLP0P1,
SEPTIN2P1, GARIN1B, TCEA1P3, TECTB, GS1-388B5.4, CTC-429C10.7, RP11-554D15.2, OR2L1P, CTD-2643K12.1, RP11-38O23.3, IFNL3, RP11-382A18.3, CNTNAP5, OR1J4, RP11-775B15.3, FKBP14, RP11-578C11.2, TMPRSS11F, RP11-340E6.1, PSMA6P3, RBMX2P2, ARSH, AC004941.5, MAGEC1, TRIM29,
FNDC3CP, AC003973.1, AHCYP4, MZT1P2, RP1-199H16.6, RP11-553L6.3, RPS17P15, TTC4P1, RSL24D1P5, PDCD1LG2, AC073621.2, TSPAN13, PCDHGA3, STX12, NPIPA2, RP11-731C17.1, IL1B, GUCY2F, RP11-160H12.3, EVX2, MTND6P21, IL6, RP11-100E13.3, RP11-359E7.3, MORF4L1P4,
OR1J2, STMP1, IL36B, UFM1, NUTF2P7, MYOCD, SLC25A32, GMCL2, PAGE2, CTD-2045M21.1, LRP12, LRRC15, KRT18P33, NXPE2, IGKV1OR2-1, POPDC3, C6orf132, C5orf15, RP4-609E1.2, SLC35D1, GTF3AP1, IMPA1, FMR1NB, GDNF, CEMIP2,
ENTPD5, SELENOT, ARL6, GOLT1B, NKX2-6, ADAM21, ALOXE3, DHX57, MCF2, TAF13, SUSD4, CYCSP34, MB21D2, DDX4, ULBP2, LACTB, CYCSP24, DCLK3, NAP1L2, UBE2U, RP4-725G10.4, CHST11, ANKRD42, NUS1, PAQR3,
MORF4L1P7, COX11P1, NBPF5P, NKX3-1, FCRLB, RIPK2, RPL23AP88, TMEM267, RP11-59D5__B.3, RP11-95M15.2, COG6, RP11-404P21.8, DTD2, CAB39, OTOS, GTF2H3, PMS2P11, KIF5A, PDGFC, ELOVL4, KIF3B, HERC2P10, FGF2, DIPK1A, SGTB,
TES, ALDH1A3, TRAJ17, NABP1, GNAT2, RP11-348H3.4, NDUFAB1P1, PSMD12, ITGA4, NCEH1, HEPACAM2, CFL2, GSTM3P1, KCTD4, CDA, PGBD5, SSR1P1, NOCT, FAM197Y9, CXCL1, RP11-503I22.2, LDAF1, SPX, SCGB1D1, RAP2C,
ATP5F1EP1, IFNWP5, IRX1P1, OR6C70, OTX2P1, RBMY2UP, RP1-43O17.1, RP11-1059L18.1, RP11-113C12.8, RP11-118G23.4, RP11-13L2.1, RP11-481L19.3, RP11-512G4.1, RP11-583F24.6, RP11-655M14.4, RP4-655L22.5, UQCRHP4, TMTC3, KIF3A, SLC16A9, NMD3, CDC42SE1, VENTXP3, SLC30A7, ABC7-42418200C9.1,
SOST, SSR1, CXADRP3, CNEP1R1, KCNG1, OR51E2, UBE2Q2P11, FABP5P3, AP1S3, TRMT10A, GCNT1P4, LYSMD1, AC003045.1, AC006133.3, AC012497.2, AC073987.2, BPY2, BPY2B, BPY2C, CA5AP1, CTB-14A14.1, CTD-2526A2.6, DEFB128, DUSP21, GPM6BP3,
GSTA6P, IGLVV-66, LRRC34P1, MARK2P12, MED15P4, MTCO2P25, MTND4LP10, MTND4P18, OR2AH1P, OR2T27, OR4A2P, OR4G4P, PIGPP4, RP1-32I10.11, RP1-37N7.6, RP11-113D6.9, RP11-159K7.1, RP11-169E6.3, RP11-268P4.2, RP11-419C19.1, RP11-432M8.17, RP11-536P16.8, RP11-655G22.2, RP11-775E10.1, RP11-983G14.2
